Epilepsy, Generalized
Homo sapiens, Harmonizome dataset HuGE Navigator Gene-Phenotype Associations

Set type: phenotype
Association: gene-phenotype associations by automated GWAS curation
Measurement: genetic association by text-mining

Genes (49):
- ABAT (4-aminobutyrate aminotransferase)
- ABCB1 (ATP binding cassette subfamily B member 1)
- ACP1 (acid phosphatase 1)
- ALDH5A1 (aldehyde dehydrogenase 5 family member A1)
- ATP1A2 (ATPase Na+/K+ transporting subunit alpha 2)
- CACNA1A (calcium voltage-gated channel subunit alpha1 A)
- CACNA1H (calcium voltage-gated channel subunit alpha1 H)
- CHRFAM7A (CHRNA7 (exons 5-10) and FAM7A (exons A-E) fusion)
- CHRM3 (cholinergic receptor muscarinic 3)
- CHRNA4 (cholinergic receptor nicotinic alpha 4 subunit)
- CHRNA7 (cholinergic receptor nicotinic alpha 7 subunit)
- CHRNB2 (cholinergic receptor nicotinic beta 2 subunit)
- CLCN2 (chloride voltage-gated channel 2)
- FABP2 (fatty acid binding protein 2)
- GABRA1 (gamma-aminobutyric acid type A receptor subunit alpha1)
- GABRB3 (gamma-aminobutyric acid type A receptor subunit beta3)
- GABRD (gamma-aminobutyric acid type A receptor subunit delta)
- GABRG2 (gamma-aminobutyric acid type A receptor subunit gamma2)
- GLRA3 (glycine receptor alpha 3)
- GLRB (glycine receptor beta)
- GRIN2B (glutamate ionotropic receptor NMDA type subunit 2B)
- GRM4 (glutamate metabotropic receptor 4)
- HCN1 (hyperpolarization activated cyclic nucleotide gated potassium channel 1)
- HCN2 (hyperpolarization activated cyclic nucleotide gated potassium and sodium channel 2)
- HP (haptoglobin)
- KCNJ10 (potassium inwardly rectifying channel subfamily J member 10)
- KCNJ3 (potassium inwardly rectifying channel subfamily J member 3)
- KCNJ6 (potassium inwardly rectifying channel subfamily J member 6)
- KCNJ9 (potassium inwardly rectifying channel subfamily J member 9)
- KCNMB3 (potassium calcium-activated channel subfamily M regulatory beta subunit 3)
- KCNQ2 (potassium voltage-gated channel subfamily Q member 2)
- KCNT1 (potassium sodium-activated channel subfamily T member 1)
- ME2 (malic enzyme 2)
- NRXN1 (neurexin 1)
- OPRM1 (opioid receptor mu 1)
- PNPO (pyridoxamine 5'-phosphate oxidase)
- RBFOX1 (RNA binding fox-1 homolog 1)
- SCN1A (sodium voltage-gated channel alpha subunit 1)
- SCN2A (sodium voltage-gated channel alpha subunit 2)
- SNAP25 (synaptosome associated protein 25)
- STX1A (syntaxin 1A)
- SYT11 (synaptotagmin 11)
- TRPC4 (transient receptor potential cation channel subfamily C member 4)
- UGT1A6 (UDP glucuronosyltransferase family 1 member A6)
- UGT1A9 (UDP glucuronosyltransferase family 1 member A9)
- UGT2B7 (UDP glucuronosyltransferase family 2 member B7)
- VAMP2 (vesicle associated membrane protein 2)
- VRK2 (VRK serine/threonine kinase 2)
- ZEB2 (zinc finger E-box binding homeobox 2)
